GO term: heart rudiment morphogenesis
Species: Danio rerio
Database: Gene Ontology annotations
Description: The process in which the anatomical structures of the heart rudiment are generated and organized.
Identifier: GO:0003314
Synonyms: heart cone morphogenesis
Parent terms: is a morphogenesis of an epithelium; is a embryonic morphogenesis; part of heart morphogenesis; part of heart rudiment development
Child terms with annotated genes: heart rudiment formation (7)
Aspect: biological process
Evidence codes: IMP mutant phenotype

Genes annotated directly (1):
- dnaaf1 (dynein axonemal assembly factor 1): acts upstream of or within, IMP PMID:18784369

Further genes annotated to more specific terms (7):
ednrab fn1a grk3 pdgfra s1pr2 spns2 vegfaa
